# ZNF146 (zinc finger protein 146)

Organism: Homo sapiens
Source: ChEA3 tissue library, fibroblast
Content: genes co-expressed with the factor in samples of this tissue

Co-expressed genes (300):
RP5-862P8.2, NPM1, SET, XPO1, G3BP1, FAM169A, SMARCA5, STK26, SINHCAF, ARL5B, LIN28A, G3BP2, TC2N, CXADR, SRSF1, HSP90AB1, SALL2, AGPAT5, NUP205, SLC25A13, USO1, BNIP3P9, RIMS4, PRKCQ, IGF2BP3,
TUNAR, CBX2, CD24, TOP2B, HSPD1, MAPK6, LYPLA1, DCP2, TAF4B, RBM27, USP9X, HOOK1, LDHB, TRIM37, AGTPBP1, IGF2BP1, BEND4, PPP1CC, JMJD1C, KLHL23, KDM1A, HEATR1, AFDN, CCDC88C, TUBB2B,
ZNF678, P2RY1, RPRD1A, F11R, UGP2, UBA2, LRATD2, PPAT, DESI2, KDM6A, CECR2, CSDE1, RCC2, NUDT21, LIN28B, AZIN1, NAP1L1, POLR3G, N4BP3, EPB41L4B, AIF1L, MYCN, XRCC5, SEPHS1, USP44,
ARHGAP19, ZFP42, ZNF204P, TRIM71, CEBPZ, GLDC, DDX21, PANK3, IQGAP2, SELENOI, AASS, SLC16A1, GCNT2, USP10, NLN, PDE7A, SRPK1, DENND1C, SALL4, VASH2, KIF21B, RP11-554D14.2, AP1M2, MAP7, MSANTD3-TMEFF1,
L1TD1, CRIP3, NUP133, RCOR2, HMGCR, YES1, PHC1, ZNF770, PIM2, LARS1, TRIM24, SMARCAD1, N4BP2, CHML, GRIP1, JARID2, HAUS6, GRK3, TMEM125, CD2AP, DSG2, OPA1, GPR27, KLHDC7A, KDF1,
AQP4, PALD1, NUDT10, ZNF92, ATL2, MDN1, MBTD1, GRID2, RNF138, CAMKV, FGFR2, TAFA4, FNBP1L, IGSF21, PSIP1, SEMA6A, PAICS, NDC1, FHIP1A, ZNF732, CRIPTO, ZNF711, API5, MAL2, JPH1,
VRTN, PTBP3, PIK3C2A, ESRP1, DHX15, RIMKLB, RRP1B, SP4, ANAPC1, GPRIN2, PPP4R3A, PLA2G3, EIF4B, HSD17B4, KCNK5, SNRPN, CBLC, TENT5B, ZIC2, YBX2, COBL, TERF1, ZNF525, SORL1, CDC25A,
CCNG1, PAWR, JADE1, VWDE, RBM12, PARP1, U2SURP, CNMD, PPP1R16B, SUPT16H, ARPP19, HDAC2, HNRNPA1, TCEA1, WSCD1, RAC3, PRKCI, PPM1E, PRSS45P, GPBP1L1, RPS6KA1, PNMA3, DHX9, WDHD1, ABCE1,
LRBA, CCNJ, NUP155, MEX3A, EPHA1, IPO5, CACNA1B, IARS1, KLKB1, EPB41, LBR, LCK, GLO1, SERBP1, NAA50, HTR7, TFAM, ZNF121, RIMS3, GABRB3, TXLNG, CSE1L, PDZD4, NAP1L3, HNRNPU,
TET1, PROKR1, HNRNPC, TTC9, LRPPRC, NMRK2, RESF1, BTAF1, MARCKSL1, SPTBN2, SCG3, AGPS, WDR75, TMEM151B, TARS1, DNMT3B, PRKDC, RP11-255H23.2, ADGRV1, KCNQ2, HMGN1, XPO4, CHST4, PTPRG, SMARCC1,
CBS, IPO7, IL17RD, DENND11, ZBED10P, HMGB3, ORC2, CARD11, CAPRIN1, KIRREL2, CNOT1, STRBP, KDR, GNA13, CGNL1, FUBP1, HTR2C, CGN, HOMER1, CRKL, RBM47, NOL11, CDC7, PELI1, NKAIN1,
WNK3, FRAT2, ENTREP1, SYT6, CRMP1, RPL4, NFE2L3, NUFIP2, RMND5A, ARHGAP42, ORC1, DDX3X, ZNF644, CLDN6, EIF4G2, DSC2, LRRN1, DUSP16, SPINT1, SLC7A3, LHFPL4, DAZL, CDH1, DEPDC1B, MEX3C
